neurodevelopmental disorder with dysmorphic facies, brain anomalies, and seizures
Saccharomyces cerevisiae S288C, Alliance of Genome Resources disease annotations

An autosomal recessive intellectual developmental disorder characterized by microcephaly, impaired intellectual development, seizures, brain abnormalities seen on MRI, and variable dysmorphic facial features that has material basis in homozygous or compound heterozygous mutation in the GTF3C3 gene on chromosome 2q33.

Identifier: DOID:0070810
Synonyms: NEDFBS
Parent terms: is a autosomal recessive intellectual developmental disorder; is a microcephaly; is a Facies
Evidence codes: IEA electronic annotation

Associated genes (1):
- TFC4 (transcription factor TFIIIC subunit TFC4): implicated via orthology, IEA based on GTF3C3 (Hsa)
